Organism: Homo sapiens
Source: ChEA3 tissue library, prostate
Content: genes co-expressed with the factor in samples of this tissue

Co-expressed genes (300):
NUCLEOLIN, DDX46, PSMD7, LSG1, TENT4B, SMC3, GPATCH4, ZNF689, SRP72, COIL, BAZ1B, ABCF1, FDX2, HMGN5, SDAD1, COPS6, ZNF830, CCDC59, KRI1, SNW1, EME1, ENOX2, MPV17L2, RIOK1, HMGXB4,
CENPE, TMEM223, C1orf35, ANAPC7, EXOSC9, RPF2, TIMM22, CWF19L2, ESS2, SURF2, MRGBP, CCDC34, FIP1L1, TIMM8B, FRG1FP, GINS2, SUPT4H1, METAP2, PRPF40A, RBMX2, PA2G4, MBD4, NABP2, DBIL5P, MEA1,
HDDC2, SNRNP48, NR2C2AP, PSMC5, NMT1, BAG5, RPS26, CRK, OGFOD1, BAZ1A, CCDC25, GCC1, MFAP1, NAA15, POC1A, TOPORS, JMJD8, FIBP, FTSJ3, CKAP2, NDUFS6, CKAP2L, UTP14A, BEX5, ZNF771,
CTU1, NOL7, MNS1, THOC2, CTD-2192J16.22, DHRS7B, DRG1, RPL36, HMGB1P5, ST13P2, DNASE2, EIF5B, CWC27, FOXP3, NKAPD1, FRG1EP, MRPS11, U47924.6, ARL14EP, C17orf67, SF3B2, MESD, BRAP, POLR2L, LIN7B,
UPF3B, PRPF6, VRK1, RAB13, UBE2V1, CDADC1, GPATCH1, SLC39A4, CCDC174, TOP1, TERF2IP, FAHD1, GTF2F1, RP11-542C16.2, PSMC3, ALKBH4, METRN, NOM1, HOXC9, PTGDR2, ZNRD2, NTMT1, TM7SF2, TTF1, CTR9,
ESF1, RPL23AP57, YWHAEP1, HIRIP3, UCK2, TREX2, RP11-315D16.2, RPL12P12, SH2D7, MIEN1, PIGX, RP11-48B14.1, DGCR6, PIGM, RPL5P9, ORMDL2, SMDT1, RFC2, FRG1CP, HADHA, RP4-785G19.2, DALRD3, EIF3A, RP11-130L8.3, RP11-692M12.5,
CDT1, HMGB1P1, RP11-449H3.3, BCDIN3D, CABP7, GFER, YBX1P1, CTC-260F20.3, AC009950.1, RP11-290O12.1, WBP4, ECE2, STAG3L4, FAM133DP, SRPK2P1, DND1, CWC22, P2RY11, OR7E14P, TMEM11, CCDC74BP1, FUZ, FBXO33, CCDC107, RPS8P10,
DEGS2, MXD3, RPL12P42, RP11-10G12.2, RP11-561B11.2, RP11-983G14.3, SPDYE7P, POLR3K, CCDC137, CTC-484M2.1, RMND5B, TOX4, CABLES2, SPOUT1, PTMA, PARP1, MED19, LRRC37A9P, BRICD5, PGP, RP11-734E19.1, TIMM13, MMAB, DSN1, EPN3,
TIMM50, RPL13A, MRPS7, GAGE1, PTCD1, ZNF257, TDG, RSPH9, RPL13AP3, RP11-345J4.5, RP11-36C20.1, MGC2752, ST13P15, AD000671.6, DNAJB12, ANKRD19P, GP1BB, GS1-309P15.4, SLC37A4, KBTBD6, RAD51, RITA1, KIF20B, RNASEH1, OAZ1,
HMGN1P38, SUN3, RP11-356M20.2, UQCC3, CHMP4C, NSUN5, LIPT2, C22orf46P, TYW2, NPM1P4, RNASEK-C17orf49, ZNF428, TUFM, POLD3, SLC25A17, PPP1R27, FOXH1, B3GNT4, GEMIN7, SHC1P2, RPSAP75, DNAJC21, SIX3, CHRNE, RWDD4P2,
CIMIP2A, PHAX, DNAJC1, ARPC5L, SRRD, FADS1, MAPDA, MED31, BLOC1S1, PAICSP1, CENPK, DNAJC17, ISY1, GGTA2P, RNF40, HMGN2P3, FAM110A, RPL13AP6, ALKBH7, RP11-434D2.9, IMP4, EIF2S2P4, RPL12P27, AC007192.4, FBXO5,
EIF5AL1, RP11-1081M5.3, USP27X, HAUS5, SLC5A2, SLA2, PHKG1, TCOF1, BCL7A, BRD7, DNAJC30, E2F8, MTND6P4, CIB2, RPL23AP38, RP11-480O10.2, RPL21P122, SUPT16H, BRD7P2, SH2D4A, RP11-234N17.1, PPP2R2A, TRAPPC2L, ST13P3, MMP24

Transcription factor: CTCF (CCCTC-binding factor)
